Organism: Caenorhabditis elegans
Source: WormEnrichr library Coexpression Predicted GO Biological Process 2018
Set type: genes predicted for the term from their co-expression with genes already linked to it

Genes (138):
- abts-3 (Bicarbonate transporter-like transmembrane domain-containing protein)
- acy-3 (adenylate cyclase)
- aex-3 (MAP kinase-activating death domain protein)
- agef-1 (SEC7 domain-containing protein)
- ark-1 (Ack-related non-receptor tyrosine kinase)
- atgp-1 (Aamy domain-containing protein;alpha-glucosidase)
- atx-2 (Ataxin-2 homolog;Sm domain-containing protein)
- B0198.3 (Protein kinase domain-containing protein)
- bar-1 (Beta-catenin/armadillo-related protein 1)
- bug-1 (EGF-like domain-containing protein)
- camt-1 (Calmodulin-binding transcription activator homolog 1)
- chc-1 (putative clathrin heavy chain 1)
- che-3 (Cytoplasmic dynein 2 heavy chain 1)
- cnt-1 (ANK_REP_REGION domain-containing protein;Arf-GAP with coiled-coil, ANK repeat and PH domain-containing protein 2;Truncated cnt-1)
- copa-1 (Coatomer subunit alpha)
- copb-1 (Coatomer subunit beta)
- copb-2 (putative coatomer subunit beta')
- cpna-5 (Copine family protein 5)
- cyld-1 (ubiquitinyl hydrolase 1)
- daf-8 (Smad protein daf-8)
- dep-1 (Receptor-type tyrosine-protein phosphatase dep-1)
- dkf-2 (Serine/threonine-protein kinase dkf-2)
- dyn-1 (Dynamin)
- eat-17 (Rab GTPase-activating protein eat-17)
- eat-6 (Sodium/potassium-transporting ATPase subunit alpha)
- egl-10 (Regulator of G-protein signaling egl-10)
- egl-19 (Voltage-dependent L-type calcium channel subunit alpha)
- egl-30 (Guanine nucleotide-binding protein subunit alpha)
- egl-4 (cGMP-dependent protein kinase;cGMP-dependent protein kinase egl-4)
- egl-8 (1-phosphatidylinositol 4,5-bisphosphate phosphodiesterase;1-phosphatidylinositol 4,5-bisphosphate phosphodiesterase beta egl-8;Phosphoinositide phospholipase C)
- ego-2 (BRO1 domain-containing protein)
- epg-5 (Ectopic P granules protein 5)
- exc-5 (DH domain-containing protein)
- exc-7 (RRM domain-containing protein)
- F43B10.1 (EF-hand domain-containing protein)
- frm-3 (FYVE, RhoGEF and PH domain-containing protein 6;Moesin/ezrin/radixin homolog 1)
- fzr-1 (Fizzy-related protein homolog)
- gbf-1 (Golgi-specific brefeldin A-resistance guanine nucleotide exchange factor 1 homolog)
- gck-4 (Protein kinase domain-containing protein)
- gid-2 (RING-Gid-type domain-containing protein)
- gpb-1 (Guanine nucleotide-binding protein subunit beta-1;WD_REPEATS_REGION domain-containing protein)
- gsa-1 (Guanine nucleotide-binding protein G(s) subunit alpha)
- hda-4 (Histone deacetylase 4)
- hecd-1 (E3 ubiquitin-protein ligase;E3 ubiquitin-protein ligase hecd-1)
- hgap-2 (Ral GTPase-activating protein subunit alpha/beta N-terminal domain-containing protein;Rap-GAP domain-containing protein)
- hif-1 (Hypoxia-inducible factor 1;PAS domain-containing protein)
- hlb-1 (Liprin-beta homolog)
- hpo-11 (Protein kinase domain-containing protein)
- ipla-2 (Intracellular phospholipase A2)
- jac-1 (Fibronectin type-III domain-containing protein;Juxtamembrane domain-associated catenin)
- jph-1 (Junctophilin-1)
- kcc-2 (K+/Cl-Cotransporter)
- kin-2 (cAMP-dependent protein kinase regulatory subunit)
- kin-29 (Serine/threonine-protein kinase kin-29)
- klc-2 (Kinesin light chain)
- lgc-39 (Ligand-Gated ion Channel)
- lin-14 (Protein lin-14)
- lin-2 (Protein lin-2)
- lin-59 (putative histone-lysine N-methyltransferase lin-59)
- magi-1 (Guanylate kinase;Membrane-associated guanylate kinase, WW and PDZ domain-containing protein 2;PDZ domain-containing protein)
- max-2 (Serine/threonine-protein kinase max-2;non-specific serine/threonine protein kinase)
- mbl-1 (Muscleblind-like protein)
- mca-3 (Calcium-transporting ATPase)
- mlk-1 (Mitogen-activated protein kinase kinase kinase mlk-1)
- mrck-1 (Serine/threonine-protein kinase mrck-1;non-specific serine/threonine protein kinase)
- mrp-6 (Multidrug resistance-associated protein lethal(2)03659)
- ncr-1 (NPC intracellular cholesterol transporter 1 homolog 1)
- nhl-2 (B box-type domain-containing protein)
- nhr-3 (Nuclear hormone receptor family member nhr-3)
- nhx-4 (Sodium/hydrogen exchanger)
- nkb-1 (Sodium/potassium-transporting ATPase subunit beta-1)
- nsf-1 (Vesicle-fusing ATPase)
- osm-1 (Intraflagellar transport protein osm-1)
- pac-1 (GTPase-activating protein pac-1;PH domain-containing protein;Rho-GAP domain-containing protein)
- pad-1 (Protein pad-1)
- par-1 (Serine/threonine-protein kinase par-1)
- pde-4 (Phosphodiesterase;putative 3',5'-cyclic-AMP phosphodiesterase pde-4)
- pezo-1 (Piezo-type mechanosensitive ion channel component 1)
- phkb-1 (Phosphorylase b kinase regulatory subunit)
- pifk-1A (1-phosphatidylinositol 4-kinase;PhosphoInositide Four Kinase (PI-4 Kinase))
- pkc-1 (Protein kinase C;Protein kinase C-like 1B)
- plc-1 (1-phosphatidylinositol 4,5-bisphosphate phosphodiesterase epsilon-1;Phosphoinositide phospholipase C)
- plx-1 (Sema domain-containing protein)
- plx-2 (Plexin-2)
- ptp-3 (Tyrosine-protein phosphatase Lar-like;protein-tyrosine-phosphatase)
- qui-1 (Protein qui-1)
- rabx-5 (Rab5 GDP/GTP exchange factor)
- rbc-1 (RAVE complex protein Rav1 C-terminal domain-containing protein)
- rin-1 (Protein kinase domain-containing protein;Protein sprint;Rab-GAP TBC domain-containing protein;SH2 domain-containing protein;TLDc domain-containing protein;VPS9 domain-containing protein)
- rle-1 (Regulation of longevity by E3 ubiquitin-protein ligase)
- rpm-1 (E3 ubiquitin-protein ligase rpm-1)
- rrc-1 (GTPase-activating protein rrc-1)
- sax-7 (Fibronectin type-III domain-containing protein;Neuroglian)
- sec-16A.1 (Protein transport protein sec-16A.1)
- sel-2 (Putative neurobeachin homolog)
- shn-1 (Protein shank)
- skn-1 (BZIP domain-containing protein;Protein skinhead-1)
- slo-1 (BK channel;Calcium-activated potassium channel slo-1)
- sma-9 (Transcription factor sma-9)
- soc-2 (Leucine-rich repeat protein soc-2)
- spc-1 (Spectrin alpha chain)
- syd-1 (Rho GTPase-activating protein syd-1)
- syg-1 (Ig-like domain-containing protein;Synaptogenesis protein syg-1)
- syx-2 (Putative syntaxin-2)
- tat-5 (Phospholipid-transporting ATPase;putative phospholipid-transporting ATPase tat-5)
- tax-6 (Serine/threonine-protein phosphatase 2B catalytic subunit)
- tbc-14 (TBC1 domain family member 15)
- tol-1 (TIR domain-containing protein)
- tpa-1 (Protein kinase C-like 1)
- tsg-101 (Tumor susceptibility gene 101 protein)
- tub-2 (Tubby C-terminal domain-containing protein)
- unc-11 (Phosphatidylinositol-binding clathrin assembly protein unc-11)
- unc-116 (Kinesin heavy chain)
- unc-13 (Phorbol ester/diacylglycerol-binding protein unc-13;Protein kinase C)
- unc-14 (RUN domain-containing protein)
- unc-16 (JNK-interacting protein)
- unc-18 (Acetylcholine regulator unc-18)
- unc-2 (Voltage-dependent calcium channel type A subunit alpha-1)
- unc-26 (Synaptojanin)
- unc-33 (Amidohydrolase-related domain-containing protein;Protein unc-33)
- unc-34 (VASP tetramerization domain-containing protein;VASP_tetra domain-containing protein;WH1 domain-containing protein)
- unc-43 (Calcium/calmodulin-dependent protein kinase II association-domain domain-containing protein;Calcium/calmodulin-dependent protein kinase type II)
- unc-44 (AO66 ankyrin;Ankyrin-2;Trans-sialidase;UNC-44;ZU5 domain-containing protein)
- unc-51 (Serine/threonine-protein kinase unc-51)
- unc-53 (Adapter protein unc-53;Calponin-homology (CH) domain-containing protein)
- unc-70 (Spectrin beta chain)
- unc-73 (CRAL-TRIO domain-containing protein;DH domain-containing protein;Rho guanine nucleotide exchange factor 26;Triple functional domain protein)
- unc-79 (Uncoordinated protein 79)
- unc-83 (KASH domain-containing protein;Nuclear migration protein unc-83)
- vab-1 (Ephrin receptor 1)
- vab-10 (Calponin-homology (CH) domain-containing protein;GAR domain-containing protein;Microtubule-actin cross-linking factor 1;Nesprin-1;Spectrin beta chain)
- vhp-1 (Tyrosine-protein phosphatase vhp-1;protein-tyrosine-phosphatase)
- vps-50 (Vps54_N domain-containing protein)
- Y41D4A.4 (Transmembrane 9 superfamily member)
- zag-1 (Zinc finger E-box-binding homeobox protein zag-1)
- zfh-2 (Zinc Finger and Homeobox;Zinc finger homeobox protein 4;Zinc finger protein)
- zfp-1 (Zinc finger protein zfp-1)
- zoo-1 (Tight junction protein ZO-1)

Gene list: endocytosis (GO:0006897)
